Gene set: Tetralogy of Fallot
Species: Homo sapiens
Database: Enrichr library DisGeNET
Set type: genes associated with a disease
Resource: https://www.disgenet.org

Genes (124):
- AVSD1 (atrioventricular septal defect 1)
- CD48 (CD48 molecule)
- MMP3 (matrix metallopeptidase 3)
- NPPB (natriuretic peptide B)
- ACE (angiotensin I converting enzyme)
- TTN (titin)
- RREB1 (ras responsive element binding protein 1)
- SH2B3 (SH2B adaptor protein 3)
- NOTCH2 (notch receptor 2)
- HEY2 (hes related family bHLH transcription factor with YRPW motif 2)
- ARVCF (ARVCF delta catenin family member)
- UFD1 (ubiquitin recognition factor in ER associated degradation 1)
- CHD4 (chromodomain helicase DNA binding protein 4)
- CHD7 (chromodomain helicase DNA binding protein 7)
- WASHC5 (WASH complex subunit 5)
- HAND1 (heart and neural crest derivatives expressed 1)
- GATA5 (GATA binding protein 5)
- ATXN2 (ataxin 2)
- HOXA1 (homeobox A1)
- TAB2 (TGF-beta activated kinase 1 (MAP3K7) binding protein 2)
- HTC2 (hypertrichosis 2 (generalized, congenital))
- DMD (dystrophin)
- RBPJ (recombination signal binding protein for immunoglobulin kappa J region)
- FOXH1 (forkhead box H1)
- SUN2 (Sad1 and UNC84 domain containing 2)
- GDF1 (growth differentiation factor 1)
- NOTCH1 (notch receptor 1)
- NKX2-6 (NK2 homeobox 6)
- RASA1 (RAS p21 protein activator 1)
- DGCR8 (DGCR8 microprocessor complex subunit)
- GJA1 (gap junction protein alpha 1)
- GATA4 (GATA binding protein 4)
- CYBA (cytochrome b-245 alpha chain)
- NRP1 (neuropilin 1)
- PIGN (phosphatidylinositol glycan anchor biosynthesis class N)
- MKS1 (MKS transition zone complex subunit 1)
- GATA6 (GATA binding protein 6)
- HIRA (histone cell cycle regulator)
- PLN (phospholamban)
- HOXD13 (homeobox D13)
- PBX1 (PBX homeobox 1)
- CITED2 (Cbp/p300 interacting transactivator with ED-rich tail 2)
- APOE (apolipoprotein E)
- RYR2 (ryanodine receptor 2)
- PPARGC1A (PPARG coactivator 1 alpha)
- DGCR6 (DiGeorge syndrome critical region gene 6)
- TBX1 (T-box transcription factor 1)
- HIBCH (3-hydroxyisobutyryl-CoA hydrolase)
- PQBP1 (polyglutamine binding protein 1)
- CHD1L (chromodomain helicase DNA binding protein 1 like)
- RXRA (retinoid X receptor alpha)
- DOCK6 (dedicator of cytokinesis 6)
- NTF3 (neurotrophin 3)
- MBNL1 (muscleblind like splicing regulator 1)
- SALL1 (spalt like transcription factor 1)
- ALDH2 (aldehyde dehydrogenase 2 family member)
- PIGL (phosphatidylinositol glycan anchor biosynthesis class L)
- ARHGAP31 (Rho GTPase activating protein 31)
- TFAP2C (transcription factor AP-2 gamma)
- VEGFA (vascular endothelial growth factor A)
- SF3B4 (splicing factor 3b subunit 4)
- MIR424 (microRNA 424)
- GJA5 (gap junction protein alpha 5)
- RPL5 (ribosomal protein L5)
- TBX20 (T-box transcription factor 20)
- BMP10 (bone morphogenetic protein 10)
- DLL4 (delta like canonical Notch ligand 4)
- DNAH5 (dynein axonemal heavy chain 5)
- MBNL2 (muscleblind like splicing regulator 2)
- SLN (sarcolipin)
- PHC1 (polyhomeotic homolog 1)
- BRAF (B-Raf proto-oncogene, serine/threonine kinase)
- ELN (elastin)
- PBX3 (PBX homeobox 3)
- JAG1 (jagged canonical Notch ligand 1)
- FLT4 (fms related receptor tyrosine kinase 4)
- MYL4 (myosin light chain 4)
- HIF1A (hypoxia inducible factor 1 subunit alpha)
- ZFPM2 (zinc finger protein, FOG family member 2)
- SEMA3E (semaphorin 3E)
- FIG4 (FIG4 phosphoinositide 5-phosphatase)
- RAB23 (RAB23, member RAS oncogene family)
- FOXC2 (forkhead box C2)
- JMJD1C (jumonji domain containing 1C)
- STRA6 (signaling receptor and transporter of retinol STRA6)
- ARID1B (AT-rich interaction domain 1B)
- CCDC22 (CCC complex scaffolding subunit CCDC22)
- DNAH8 (dynein axonemal heavy chain 8)
- INVS (inversin)
- PTPN11 (protein tyrosine phosphatase non-receptor type 11)
- HECTD4 (HECT domain E3 ubiquitin protein ligase 4)
- HAS2 (hyaluronan synthase 2)
- RGS6 (regulator of G protein signaling 6)
- FBN1 (fibrillin 1)
- TSPYL2 (TSPY like 2)
- EPHB4 (EPH receptor B4)
- ALX3 (ALX homeobox 3)
- JARID2 (jumonji and AT-rich interaction domain containing 2)
- DOCK1 (dedicator of cytokinesis 1)
- DICER1 (dicer 1, ribonuclease III)
- HAND2 (heart and neural crest derivatives expressed 2)
- FGF8 (fibroblast growth factor 8)
- RET (ret proto-oncogene)
- NKX2-5 (NK2 homeobox 5)
- FOXC1 (forkhead box C1)
- COMT (catechol-O-methyltransferase)
- DGCR2 (DiGeorge syndrome critical region gene 2)
- ESS2 (ess-2 spliceosome associated protein)
- PFKL (phosphofructokinase, liver type)
- DNTT (DNA nucleotidylexotransferase)
- MMP9 (matrix metallopeptidase 9)
- LRPAP1 (LDL receptor related protein associated protein 1)
- TMEM260 (transmembrane protein 260)
- GP1BB (glycoprotein Ib platelet subunit beta)
- NAA25 (N-alpha-acetyltransferase 25, NatB auxiliary subunit)
- TPM1 (tropomyosin 1)
- EGF (epidermal growth factor)
- NR2F2 (nuclear receptor subfamily 2 group F member 2)
- RNU4ATAC (RNA, U4atac small nuclear)
- EOGT (EGF domain specific O-linked N-acetylglucosamine transferase)
- EDIL3 (EGF like and discoidin domains 3)
- SEC24C (SEC24 homolog C, COPII component)
- RPH3A (rabphilin 3A)
- GPC5 (glypican 5)
